Organism: Homo sapiens
Source: DisGeNET, all sources
Class: Disease or Syndrome

Score 0.1 to 0.3 (1):
PRNP

Score below 0.1, mostly text-mined (36):
GH1, APOE, CTSD, MAPT, SPRN, AIF1, AQP1, ARF1, BMP4, BMP5, CHI3L1, ENO2, GPI, MDH1, MT-CO1, MT-CO2, NEFL, NRGN, PRKN, PTGS1, PTGS2, RARB, RASA2, S100B, SNCA,
YWHAH, SUCLA2, STMN2, BACE1, PRND, AHSP, MUL1, HECTD2, CBLL2, ZBTB38, MTCO2P12

Disease: Other Creutzfeldt-Jakob disease
UMLS: C2900450
